Organism: Gallus gallus
Source: Gene Ontology annotations
Aspect: molecular function
Evidence codes: IBA biological aspect of ancestor; IEA electronic annotation; ISS sequence or structural similarity

Genes annotated directly (5):
- DHX40: enables, IBA
- SUPV3L1: enables, IEA; ISS
- AQR (aquarius intron-binding spliceosomal factor): enables, IEA
- YTHDC2 (YTH domain containing 2): enables, IEA
- SKIV2L: enables, IEA

GO term: 3'-5' RNA helicase activity
Unwinding of an RNA helix in the 3' to 5' direction, driven by ATP hydrolysis.
Identifier: GO:0034458
Synonyms: 3' to 5' RNA helicase activity; ATP-dependent 3' to 5' RNA helicase activity; ATP-dependent 3'-5' RNA helicase activity
Parent terms: is a RNA helicase activity
